Organism: Nakaseomyces glabratus CBS 138
Source: Gene Ontology annotations
Aspect: cellular component
Evidence codes: IEA electronic annotation

Genes annotated directly: located in, IEA (9):
CAGL0D00814g, CAGL0I01584g, IPI3, HHT3, HHT2, CAGL0M09559g, HHT1, YKU70, IPI1

Further genes annotated to more specific terms (18):
CAGL0J03696g, CAGL0L09823g, CAGL0L11198g, CAGL0J01507g, HDA1, PST2, HST2, CAGL0F05621g, CAGL0E02585g, CAGL0K11440g, HST1, RPB2, CAGL0L04774g, CAGL0D02816g, SIN3, CAGL0F05797g, CAGL0K06325g, CAGL0J06248g

GO term: heterochromatin
A compact and highly condensed form of chromatin that is refractory to transcription.
Identifier: GO:0000792
Synonyms: transcriptionally inactive chromatin; transcriptionally silent chromatin
Parent terms: is a chromatin
Child terms with annotated genes: pericentric heterochromatin (18); mating-type region heterochromatin (11); rDNA heterochromatin (8); heterochromatin island (3)
